# dopamine neurotransmitter receptor activity, coupled via Gi/Go

Organism: Bos taurus
Source: Gene Ontology annotations
Aspect: molecular function
Evidence codes: IBA biological aspect of ancestor; IEA electronic annotation

Combining with the neurotransmitter dopamine and activating adenylate cyclase via coupling to Gi/Go to initiate a change in cell activity.

Genes annotated directly (3):
- DRD2 (dopamine receptor D2): enables, IBA; IEA
- DRD3 (dopamine receptor D3): enables, IEA
- DRD4 (dopamine receptor D4): enables, IBA; IEA

Identifier: GO:0001591
Parent terms: is a dopamine neurotransmitter receptor activity
